# L-aspartate transmembrane transport

Organism: Escherichia coli K-12
Source: Gene Ontology annotations
Aspect: biological process
Evidence codes: IBA biological aspect of ancestor; IDA direct assay; IEA electronic annotation

The directed movement of L-aspartate across a membrane by means of some agent such as a transporter or a pore.

Genes annotated directly (3):
- dctA (C4 dicarboxylate/orotate:H(+) symporter): acts upstream of or within, IDA PMID:5999 | involved in, IBA
- gltI (glutamate/aspartate ABC transporter periplasmic binding protein): acts upstream of or within, IDA PMID:1091635; IDA PMID:236016
- dauA (aerobic C4-dicarboxylate transporter DauA): involved in, IEA

Further genes annotated to more specific terms (4):
gltK, gltL, dcuA, gltJ

Identifier: GO:0070778
Parent terms: is a aspartate transmembrane transport; is a L-alpha-amino acid transmembrane transport
Child terms with annotated genes: L-aspartate import across plasma membrane (5)
